Phenotype: thin
Species: Caenorhabditis elegans
Database: WormBase phenotype annotations
Description: Animals exhibit a reduced girth compared to a control animal of the same developmental stage.
Identifier: WBPhenotype:0000164
Parent terms: is a body width variant

Genes whose perturbation gives this phenotype (369):
- elt-2: (RNAi) WBPaper00028945
- C38D9.2: (allele) WBPaper00043908
- lin-4: (allele) WBPaper00000762
- ndub-3: (RNAi) WBPaper00029258
- T14B1.1: (allele) WBPaper00043908
- F59G1.4: (allele) WBPaper00000762
- rpb-8: (RNAi) WBPaper00029258
- unc-116: (allele) WBPaper00043908; (allele) WBPaper00045871
- mrps-6 (Small ribosomal subunit protein bS6m): (RNAi) WBPaper00006395
- ser-3: (RNAi) WBPaper00029258
- clec-171: (RNAi) WBPaper00029258
- cls-1: (RNAi) WBPaper00004951
- T28D6.6: (RNAi) WBPaper00029258
- eef-2: (RNAi) WBPaper00042204
- unc-115: (allele) WBPaper00043908
- ocrl-1: (allele) WBPaper00035489; (allele) WBPaper00043908; (allele) WB:WBVar00249803
- unc-118: (allele) WBPaper00043908
- atp-5: (RNAi) WBPaper00029258
- ins-2: (allele) WBPaper00043908
- unc-9: (allele) WBPaper00043908
- asb-2: (RNAi) WBPaper00024497
- pbs-6: (RNAi) WBPaper00024497
- his-45: (RNAi) WBPaper00029258
- vha-5: (RNAi) WBPaper00024497
- unc-68: (allele) WBPaper00043908; (allele) WB:WBVar00143286; (allele) WB:WBVar00143612; 5 more
- rheb-1: (RNAi) WBPaper00006395
- F54E7.11 (ncRNA): (RNAi) WBPaper00029258
- tag-267: (RNAi) WBPaper00029258
- unc-30: (allele) WBPaper00043908
- F25H2.4: (RNAi) WBPaper00006395
- unc-8: (allele) WBPaper00043908
- yju-2: (RNAi) WBPaper00029258
- ncbp-1: (RNAi) WBPaper00029258
- Y47G6A.15: (RNAi) WBPaper00024497
- ifb-1: (RNAi) WBPaper00024497
- asic-1: (allele) WBPaper00043908
- clsp-1: (RNAi) WBPaper00006395
- npr-11: (allele) WBPaper00043908
- let-504 (NF-kappa-B-activating protein C-terminal domain-containing protein): (RNAi) WBPaper00006395
- F54E4.4: (allele) WBPaper00043908
- ins-4: (allele) WBPaper00043908
- hsp-90: (RNAi) WBPaper00024497
- skr-1: (RNAi) WBPaper00006395; (RNAi) WBPaper00029258
- his-3: (RNAi) WBPaper00029258
- mlst-8: (RNAi) WBPaper00006395
- lsy-2 (Zinc finger protein lsy-2): (RNAi) WBPaper00029258
- egas-2: (allele) WBPaper00043908
- unc-10: (allele) WBPaper00043908
- cdt-1 (CDT1 Geminin-binding domain-containing protein): (RNAi) WBPaper00029258
- teg-4: (RNAi) WBPaper00029258
- R04F11.2: (RNAi) WBPaper00024497
- cox-15: (RNAi) WBPaper00006395
- ubc-12: (RNAi) WBPaper00006395
- K11D9.5: (RNAi) WBPaper00024497
- vps-28: (RNAi) WBPaper00006395
- syf-3: (RNAi) WBPaper00029258
- unc-59: (allele) WB:WBVar00143070; (RNAi) WBPaper00006395
- npr-34: (RNAi) WBPaper00024497
- fah-1: (RNAi) WBPaper00024497
- T28D6.5: (RNAi) WBPaper00029258
- dss-1: (allele) WBPaper00031869
- npr-1: (allele) WBPaper00043908
- unc-104: (allele) WBPaper00043908
- lon-2: (allele) WBPaper00043908
- pap-1: (RNAi) WBPaper00024497; (RNAi) WBPaper00029258
- sluh-7: (RNAi) WBPaper00029258
- mrps-18C (Large ribosomal subunit protein uL3m): (RNAi) WBPaper00006395
- rhgf-3: (RNAi) WBPaper00006395
- clpf-1: (RNAi) WBPaper00029258
- his-37: (RNAi) WBPaper00029258
- unc-44: (allele) WBPaper00043908
- W04B5.5: (RNAi) WBPaper00029258
- unc-14: (allele) WBPaper00043908
- cpsf-1: (RNAi) WBPaper00029258
- sma-2: (allele) WBPaper00043908
- unc-55: (allele) WBPaper00043908
- unc-76: (allele) WBPaper00043908
- clk-2: (RNAi) WBPaper00004951
- spt-5 (Transcription elongation factor SPT5): (RNAi) WBPaper00024497
- pas-1: (RNAi) WBPaper00024497
- sig-7: (RNAi) WBPaper00029258
- twk-18: (allele) WB:WBVar00144388
- inx-16: (allele) WB:WBVar00250573; (RNAi) WBPaper00006395
- mcm-4: (allele) WB:WBVar00144022
- T01H3.11 (ncRNA): (RNAi) WBPaper00029258
- cox-6C: (RNAi) WBPaper00029258
- mrps-18B: (RNAi) WBPaper00029258
- egg-5: (allele) WBPaper00043908
- C06G1.1: (RNAi) WBPaper00045871
- ceh-91: (RNAi) WBPaper00024497
- fat-6 (Delta(9)-fatty-acid desaturase fat-6): (RNAi) WBPaper00042257
- swsn-1: (RNAi) WBPaper00029258
- lin-5: (allele) WB:WBVar00143936; (allele) WB:WBVar00144014
- flr-1: (allele) WBPaper00043908
- rbm-22: (RNAi) WBPaper00029258
- unc-36: (allele) WBPaper00001709; (allele) WB:WBVar00143195
- C15A11.2: (RNAi) WBPaper00029258
- his-7: (RNAi) WBPaper00029258
- frh-1: (RNAi) WBPaper00006395; (RNAi) WBPaper00035867; (RNAi) WBPaper00028282
- unc-103: (allele) WBPaper00000914
- nhr-80: (RNAi) WBPaper00027749
- F59G1.12 (ncRNA): (allele) WBPaper00000762
- ints-2: (RNAi) WBPaper00024497
- cat-4: (allele) WBPaper00043908
- cbp-2: (RNAi) WBPaper00029258
- goa-1: (allele) WBPaper00043908
- dbr-1: (RNAi) WBPaper00006395
- acy-2: (RNAi) WBPaper00006395
- rab-3: (allele) WBPaper00043908
- ins-18: (allele) WBPaper00043908
- unc-11: (allele) WB:WBVar00142932
- C06E4.6: (RNAi) WBPaper00024497
- E04F6.4: (RNAi) WBPaper00029258
- gfi-2: (RNAi) WBPaper00029258
- ins-35: (allele) WBPaper00043908
- F21D5.6: (RNAi) WBPaper00006395
- rict-1: (allele) WBPaper00032966
- epc-1: (RNAi) WBPaper00006395
- tln-1: (allele) WB:WBVar00143069
- eat-6: (RNAi) WBPaper00042204
- 21ur-4646: (allele) WBPaper00043908
- eftu-2: (RNAi) WBPaper00029258
- 21ur-14100: (allele) WBPaper00043908
- tyra-3: (allele) WBPaper00043908
- jun-1: (RNAi) WBPaper00029258
- C01G10.20: (allele) WBPaper00043908
- slc-25A42: (RNAi) WBPaper00006395
- cyc-1: (RNAi) WBPaper00024497; (RNAi) WBPaper00042204
- acs-1: (RNAi) WBPaper00042257
- ints-5: (RNAi) WBPaper00029258
- tbh-1 (Tyramine beta-hydroxylase): (allele) WBPaper00043908
- syg-1: (allele) WBPaper00043908
- mep-1: (RNAi) WBPaper00029258
- let-858: (RNAi) WBPaper00029258
- nlp-18: (allele) WBPaper00043908
- sftb-2: (RNAi) WBPaper00029258
- snf-1: (allele) WBPaper00043908
- adt-2: (RNAi) WBPaper00038069
- odr-3: (allele) WBPaper00043908
- flp-11: (allele) WBPaper00043908
- baf-1 (Barrier-to-autointegration factor 1): (RNAi) WBPaper00029258
- let-767: (RNAi) WBPaper00024497; (RNAi) WBPaper00042257
- ins-16: (allele) WBPaper00043908
- Y95D11A.1: (RNAi) WBPaper00006395
- egl-11: (allele) WBPaper00043908
- R53.4: (RNAi) WBPaper00024497
- 21ur-7268: (allele) WBPaper00043908
- mrpl-32: (RNAi) WBPaper00006395
- egl-27: (allele) WBPaper00043908
- cbp-3: (RNAi) WBPaper00029258
- jnk-1: (allele) WBPaper00043908
- unc-43: (allele) WB:WBVar00143187
- dnsn-1: (RNAi) WBPaper00029258
- stt-3 (Dolichyl-diphosphooligosaccharide--protein glycosyltransferase subunit stt-3): (RNAi) WBPaper00006395
- ins-25 (INSulin related): (allele) WBPaper00043908
- egl-43: (RNAi) WBPaper00024497
- sem-4: (allele) WBPaper00043908
- csp-2: (RNAi) WBPaper00042204
- unc-112: (allele) WB:WBVar00241329
- unc-105: (allele) WBPaper00043908
- his-48: (RNAi) WBPaper00029258
- npr-20: (allele) WBPaper00043908
- pigv-1: (RNAi) WBPaper00029258
- taf-1: (RNAi) WBPaper00006395; (RNAi) WBPaper00029258
- sams-5: (RNAi) WBPaper00029258
- pry-1: (RNAi) WBPaper00029258
- act-2 (Actin-2): (RNAi) WBPaper00024497
- his-67: (RNAi) WBPaper00029258
- ZK686.3: (RNAi) WBPaper00029258
- unc-4: (allele) WBPaper00043908
- acr-15: (allele) WBPaper00043908
- cacn-1: (RNAi) WBPaper00029258
- basl-1: (allele) WBPaper00043908
- mrpl-55: (RNAi) WBPaper00006395
- F52C6.3: (RNAi) WBPaper00029258
- unc-22: (allele) WB:WBVar00142944
- syx-5: (RNAi) WBPaper00029258
- cyl-1: (RNAi) WBPaper00024497
- Y46G5A.t1: (RNAi) WBPaper00024497; (RNAi) WBPaper00029258
- cat-2: (allele) WBPaper00043908
- delm-1: (allele) WBPaper00043908
- acd-5: (allele) WBPaper00043908
- rpb-12: (RNAi) WBPaper00029258
- rsr-2 (SRRM2 protein homolog rsr-2): (RNAi) WBPaper00029258
- let-522: (RNAi) WBPaper00024497; (RNAi) WBPaper00029258
- egl-30: (allele) WBPaper00000914; (allele) WBPaper00043908
- trh-1: (allele) WBPaper00051195
- bas-1: (allele) WBPaper00043908
- unc-52: (allele) WB:WBVar00143214; (allele) WB:WBVar00143389; (allele) WB:WBVar00143671; 3 more
- acr-18: (allele) WBPaper00043908
- npr-2: (allele) WBPaper00043908
- lig-4: (allele) WBPaper00043908
- egl-8: (allele) WBPaper00043908
- tufm-2: (RNAi) WBPaper00006395
- F45G2.8 (Mitochondrial import inner membrane translocase subunit tim-16): (RNAi) WBPaper00029258
- elo-3: (RNAi) WBPaper00042257
- unc-77: (allele) WBPaper00043908
- unc-89: (allele) WBPaper00043908
- rle-1: (allele) WBPaper00029081
- ins-28: (allele) WBPaper00043908
- npr-5: (allele) WBPaper00043908
- eat-16: (allele) WBPaper00035489; (allele) WBPaper00043908; (allele) WB:WBVar00249803
- unc-32 (V-type proton ATPase 116 kDa subunit a 1): (allele) WBPaper00043908
- atp-1: (RNAi) WBPaper00024497
- ril-2: (RNAi) WBPaper00024497
- vha-11: (RNAi) WBPaper00024497
- dhs-16: (RNAi) WBPaper00042257
- mpk-1: (RNAi) WBPaper00031318
- ceh-86: (RNAi) WBPaper00029258
- his-62: (RNAi) WBPaper00029258
- unc-7: (allele) WB:WBVar00142903
- hcf-1: (allele) WBPaper00043908
- prp-6 (Pre-mRNA-processing factor 6): (RNAi) WBPaper00024497; (RNAi) WBPaper00029258
- lev-1: (allele) WBPaper00043908
- taf-9: (RNAi) WBPaper00006395
- nlp-20: (allele) WBPaper00043908
- Y87G2A.1 (uncharacterized protein): (RNAi) WBPaper00006395; (RNAi) WBPaper00029258
- stu-2: (allele) WB:WBVar00144717
- mrpl-54: (RNAi) WBPaper00006395
- rfth-1: (RNAi) WBPaper00006395
- elo-2: (RNAi) WBPaper00042257
- rps-12: (RNAi) WBPaper00029258
- npr-9: (allele) WBPaper00043908
- let-765: (RNAi) WBPaper00006395
- clec-41: (RNAi) WBPaper00006395
- his-72: (RNAi) WBPaper00029258
- npr-8: (allele) WBPaper00043908
- unc-17: (allele) WB:WBVar00143061
- tyra-2: (allele) WBPaper00043908
- arx-4 (putative actin-related protein 2/3 complex subunit 2): (RNAi) WBPaper00029258
- nlp-15: (allele) WBPaper00043908
- unc-120: (RNAi) WBPaper00006395
- nud-1: (RNAi) WBPaper00006395
- unc-18: (allele) WBPaper00043908
- cdc-5L: (RNAi) WBPaper00048645
- unc-26: (allele) WBPaper00043908
- T01H3.2: (RNAi) WBPaper00029258
- ins-3: (allele) WBPaper00043908
- npr-3: (allele) WBPaper00043908
- cha-1: (allele) WB:WBVar00143061
- unc-57: (allele) WB:WBVar00143185
- W05F2.3 (uncharacterized protein): (RNAi) WBPaper00029258
- nlp-12: (allele) WBPaper00043908
- Y92C3B.4: (RNAi) WBPaper00024497
- M01A10.7 (ncRNA): (allele) WBPaper00043908
- hmg-4: (RNAi) WBPaper00024497
- nlp-8: (allele) WBPaper00043908
- csq-1: (RNAi) WBPaper00004468
- rsbp-1: (allele) WBPaper00035489
- pas-3: (RNAi) WBPaper00006395; (RNAi) WBPaper00024497
- C34C12.8: (RNAi) WBPaper00006395
- ins-31: (allele) WBPaper00043908
- lpd-2: (RNAi) WBPaper00005707
- plrg-1 (Pleiotropic regulator 1): (RNAi) WBPaper00029258
- cir-1: (RNAi) WBPaper00024497; (RNAi) WBPaper00029258
- nlp-1: (allele) WBPaper00043908
- C47E8.4: (RNAi) WBPaper00024497
- unc-54: (allele) WBPaper00000914
- use-1 (Vesicle transport protein USE1): (RNAi) WBPaper00006395
- clec-119: (RNAi) WBPaper00006395
- unc-42: (allele) WBPaper00043908
- scc-2: (allele) WBPaper00043908
- T10A3.2: (allele) WBPaper00043908
- sna-2: (RNAi) WBPaper00029258
- F56F11.4: (RNAi) WBPaper00029258
- sbp-1: (RNAi) WBPaper00024497; (RNAi) WBPaper00005707; (RNAi) WBPaper00029258; 2 more
- rpl-23A.1 (Large ribosomal subunit protein uL23A): (RNAi) WBPaper00029258
- gld-1: (allele) WBPaper00043908
- unc-122: (allele) WBPaper00043908
- lpin-1: (RNAi) WBPaper00024497; (RNAi) WBPaper00042257
- unc-1: (allele) WBPaper00043908
- trd-1: (allele) WB:WBVar00251605
- dop-1: (allele) WBPaper00043908
- flp-19: (allele) WBPaper00043908
- his-65: (RNAi) WBPaper00029258
- his-66: (RNAi) WBPaper00029258
- snrp-200: (RNAi) WBPaper00024497; (RNAi) WBPaper00029258
- rsl-24D1: (RNAi) WBPaper00042204
- unc-37 (Transcription factor unc-37): (allele) WBPaper00043908
- zyg-9: (allele) WBPaper00043908
- eas-1: (RNAi) WBPaper00029258
- ins-15: (allele) WBPaper00043908
- unc-60: (allele) WBPaper00043908
- eat-1: (allele) WBPaper00001709; (allele) WB:WBVar00144760
- par-6: (RNAi) WBPaper00029258
- 21ur-4260: (allele) WBPaper00043908
- unc-101: (allele) WBPaper00043908
- mec-7: (RNAi) WBPaper00029258
- acr-9: (allele) WBPaper00043908
- cytb-5.2: (RNAi) WBPaper00029258
- ndub-7: (RNAi) WBPaper00029258
- kin-19: (RNAi) WBPaper00037838
- unc-40: (allele) WBPaper00043908
- osm-9: (allele) WBPaper00043908
- iars-2: (RNAi) WBPaper00006395
- T10A3.5: (allele) WBPaper00043908
- Y47G6A.14: (RNAi) WBPaper00024497
- 21ur-5158: (allele) WBPaper00043908
- sams-3: (RNAi) WBPaper00006395
- nuo-6: (RNAi) WBPaper00029258
- egl-17: (allele) WBPaper00043908
- col-35: (RNAi) WBPaper00029258
- itr-1: (RNAi) WBPaper00024307
- lin-23: (allele) WB:WBVar00144071
- prp-38: (RNAi) WBPaper00042204
- mdt-17: (RNAi) WBPaper00006395
- unc-61: (allele) WB:WBVar00143048
- F37C12.14: (RNAi) WBPaper00029258
- unc-2: (allele) WBPaper00043908; (allele) WB:WBVar00089208; (allele) WB:WBVar00142938
- uaf-1: (RNAi) WBPaper00024497
- nlp-3: (allele) WBPaper00043908
- guk-1: (RNAi) WBPaper00006395
- sng-1: (allele) WBPaper00043908
- unc-69 (Short coiled-coil protein;Short coiled-coil protein homolog): (allele) WBPaper00043908
- tom-1: (allele) WBPaper00043908
- unc-34: (allele) WBPaper00043908
- 21ur-8078: (allele) WBPaper00043908
- asp-9: (allele) WBPaper00043908
- pri-1 (DNA primase small subunit): (RNAi) WBPaper00029258
- rps-4: (RNAi) WBPaper00042204
- Y95D11A.3: (RNAi) WBPaper00006395
- arch-1: (RNAi) WBPaper00024497
- F21D5.5: (RNAi) WBPaper00006395
- lin-43: (allele) WB:WBVar00603961
- Y43B11AR.7: (RNAi) WBPaper00042204
- pigt-1: (RNAi) WBPaper00006395
- T23G5.7 (ncRNA): (RNAi) WBPaper00029258
- prp-9: (RNAi) WBPaper00029258
- spg-7: (RNAi) WBPaper00024497
- unc-38: (allele) WBPaper00043908
- nduf-7: (RNAi) WBPaper00029258
- unc-75: (allele) WBPaper00043908
- T27F6.6: (RNAi) WBPaper00006395
- let-754: (RNAi) WBPaper00029258
- C25D7.19: (allele) WBPaper00043908
- npr-4: (allele) WBPaper00043908
- Y47G6A.36: (RNAi) WBPaper00024497
- mir-5552: (RNAi) WBPaper00024497; (RNAi) WBPaper00029258
- unc-86: (allele) WBPaper00043908
- syf-1: (RNAi) WBPaper00029258
- eif-4A3 (RNA helicase): (RNAi) WBPaper00029258
- his-32: (RNAi) WBPaper00029258
- srp-8: (allele) WBPaper00043908
- pars-2: (RNAi) WBPaper00006395
- F13C5.2 (Bromo domain-containing protein): (RNAi) WBPaper00029258
- acc-4: (allele) WBPaper00043908
- unc-98: (allele) WBPaper00043908
- mrps-33: (RNAi) WBPaper00006395
- rnr-1: (RNAi) WBPaper00029258
- K12H4.5: (RNAi) WBPaper00029258
- C06G1.t1: (RNAi) WBPaper00045871
- K09E4.1: (RNAi) WBPaper00029258
- F59G1.10: (allele) WBPaper00000762
- delm-2: (allele) WBPaper00043908
- flp-10: (allele) WBPaper00043908
- octr-1: (allele) WBPaper00043908
- F59G1.13: (allele) WBPaper00000762
- C14C10.8: (RNAi) WBPaper00024497
- unc-15: (RNAi) WBPaper00029258
- lin-16: (allele) WB:WBVar00144273
- egl-19: (allele) WBPaper00043908
- let-70: (RNAi) WBPaper00029258
- K07E1.1: (RNAi) WBPaper00029258
- flp-9: (allele) WBPaper00043908
- sca-1: (RNAi) WBPaper00024497
- sma-3: (allele) WBPaper00043908
- 21ur-2262: (allele) WBPaper00043908
- F23H11.5: (RNAi) WBPaper00029258
- acd-2: (allele) WBPaper00043908
